GO term: 1-phosphatidylinositol-4-phosphate 3-kinase activity
Species: Homo sapiens
Database: Gene Ontology annotations
Description: Catalysis of the reaction: a 1-phosphatidyl-1D-myo-inositol 4-phosphate + ATP = a 1-phosphatidyl-1D-myo-inositol 3,4-bisphosphate + ADP + H+.
Identifier: GO:0035005
Synonyms: phosphatidylinositol-4-phosphate 3-kinase activity
Parent terms: is a phosphatidylinositol kinase activity
Aspect: molecular function
Evidence codes: IBA biological aspect of ancestor; IDA direct assay; IEA electronic annotation; ISS sequence or structural similarity; NAS non-traceable author statement; TAS traceable author statement

Genes annotated directly (7):
- PIK3C2A (phosphatidylinositol-4-phosphate 3-kinase catalytic subunit type 2 alpha): enables, IDA PMID:10805725; IDA PMID:11239472; IDA PMID:9337861; TAS; 2 more
- PIK3C2B (phosphatidylinositol-4-phosphate 3-kinase catalytic subunit type 2 beta): enables, IDA PMID:10805725; IDA PMID:9830063; NAS PMID:9830063; IEA; 1 more
- PIK3C2G (phosphatidylinositol-4-phosphate 3-kinase catalytic subunit type 2 gamma): enables, IEA; ISS; IBA
- PIK3CA (phosphatidylinositol-4,5-bisphosphate 3-kinase catalytic subunit alpha): enables, IBA
- PIK3CB (phosphatidylinositol-4,5-bisphosphate 3-kinase catalytic subunit beta): enables, IBA
- PIK3CD (phosphatidylinositol-4,5-bisphosphate 3-kinase catalytic subunit delta): enables, IBA
- PIK3CG (phosphatidylinositol-4,5-bisphosphate 3-kinase catalytic subunit gamma): enables, IDA PMID:16123124; IEA; IBA

Complexes and other annotated entities (16):
- Phosphatidylinositol 3-kinase complex class IA, p110beta/p85alpha: enables, NAS PMID:20379207
- Phosphatidylinositol 3-kinase complex class IA, p110beta/p50alpha: enables, NAS PMID:20379207
- Phosphatidylinositol 3-kinase complex class IA, p110alpha/p55gamma: enables, NAS PMID:22402981
- Phosphatidylinositol 3-kinase complex class IB, p110gamma/p87: enables, NAS PMID:10358071
- Phosphatidylinositol 3-kinase complex class IA, p110alpha/p85alpha: enables, IDA PMID:19805105
- Phosphatidylinositol 3-kinase complex class IA, p110delta/p50alpha: enables, NAS PMID:20379207
- Phosphatidylinositol 3-kinase complex class IA, p110delta/p85alpha: enables, NAS PMID:20379207
- Phosphatidylinositol 3-kinase complex class IA, p110beta/p55gamma: enables, NAS PMID:20379207
- Phosphatidylinositol 3-kinase complex class IA, p110beta/p85beta: enables, NAS PMID:20379207
- Phosphatidylinositol 3-kinase complex class IB, p110gamma/p101: enables, NAS PMID:10358071
- Phosphatidylinositol 3-kinase complex class IA, p110alpha/p50alpha: enables, NAS PMID:20379207
- Phosphatidylinositol 3-kinase complex class IA, p110delta/p85beta: enables, NAS PMID:20379207
- Phosphatidylinositol 3-kinase complex class IA, p110delta/p55gamma: enables, NAS PMID:20379207
- Phosphatidylinositol 3-kinase complex class IA, p110alpha/p55alpha: enables, NAS PMID:20379207
- Phosphatidylinositol 3-kinase complex class IA, p110beta/p55alpha: enables, NAS PMID:20379207
- Phosphatidylinositol 3-kinase complex class IA, p110delta/p55alpha: enables, NAS PMID:20379207
